Phenotype: Hernia
Species: Homo sapiens
Database: Human Phenotype Ontology gene annotations
Identifier: HP:0100790
Parent terms: is a Abnormality of connective tissue
Child terms with annotated genes: Congenital diaphragmatic hernia (109); Hiatus hernia (39); Hernia of the abdominal wall (544); Genital hernia (8)
Further genes annotated only to more specific terms: 565

Genes with this phenotype in their diseases (69):
- ADAMTS2 (ADAM metallopeptidase with thrombospondin type 1 motif 2): Dermatosparaxis Ehlers-Danlos syndrome (ORPHA:1901, very frequent)
- ADAMTSL2 (ADAMTS like 2): Dermatosparaxis Ehlers-Danlos syndrome (ORPHA:1901, very frequent)
- AGA (aspartylglucosaminidase): aspartylglucosaminuria (OMIM:208400)
- ALDH18A1 (aldehyde dehydrogenase 18 family member A1): cutis laxa, autosomal dominant 3 (OMIM:616603, 6/8); Autosomal dominant cutis laxa (ORPHA:90348, frequent)
- ARF1 (ARF GTPase 1): Periventricular nodular heterotopia (ORPHA:98892, very frequent)
- ARFGEF2 (ARF guanine nucleotide exchange factor 2): Periventricular nodular heterotopia (ORPHA:98892, very frequent)
- ARID1A (AT-rich interaction domain 1A): Coffin-Siris syndrome (ORPHA:1465, occasional)
- ARID1B (AT-rich interaction domain 1B): Coffin-Siris syndrome (ORPHA:1465, occasional)
- ARID2 (AT-rich interaction domain 2): Coffin-Siris syndrome (ORPHA:1465, occasional)
- ATAD1 (ATPase family AAA domain containing 1): Hereditary hyperekplexia (ORPHA:3197, frequent)
- ATP7A (ATPase copper transporting alpha): Menkes disease (ORPHA:565, very frequent)
- C1R (complement C1r): Periodontal Ehlers-Danlos syndrome (ORPHA:75392, occasional)
- C1S (complement C1s): Periodontal Ehlers-Danlos syndrome (ORPHA:75392, occasional)
- CBS (cystathionine beta-synthase): Homocystinuria due to cystathionine beta-synthase deficiency (ORPHA:394, occasional)
- COL1A1 (collagen type I alpha 1 chain): Classical Ehlers-Danlos syndrome (ORPHA:287, frequent); Arthrochalasia Ehlers-Danlos syndrome (ORPHA:1899, frequent)
- COL1A2 (collagen type I alpha 2 chain): Arthrochalasia Ehlers-Danlos syndrome (ORPHA:1899, frequent)
- COL5A1 (collagen type V alpha 1 chain): Classical Ehlers-Danlos syndrome (ORPHA:287, frequent)
- COL5A2 (collagen type V alpha 2 chain): Ehlers-Danlos syndrome, classic type, 2 (OMIM:130010); Classical Ehlers-Danlos syndrome (ORPHA:287, frequent)
- CPLX1 (complexin 1): Wolf-Hirschhorn syndrome (ORPHA:280, occasional)
- CTBP1 (C-terminal binding protein 1): Wolf-Hirschhorn syndrome (ORPHA:280, occasional)
- DNAJC21 (DnaJ heat shock protein family (Hsp40) member C21): bone marrow failure syndrome 3 (OMIM:617052)
- DPF2 (double PHD fingers 2): Coffin-Siris syndrome (ORPHA:1465, occasional)
- EFEMP2 (EGF-like fibulin extracellular matrix protein 2): Autosomal recessive cutis laxa type 1 (ORPHA:90349, frequent)
- ELN (elastin): Autosomal dominant cutis laxa (ORPHA:90348, frequent)
- ERMARD (ER membrane associated RNA degradation): Periventricular nodular heterotopia (ORPHA:98892, very frequent)
- FBLN5 (fibulin 5): Autosomal dominant cutis laxa (ORPHA:90348, frequent); Autosomal recessive cutis laxa type 1 (ORPHA:90349, frequent)
- FKBP14 (FKBP prolyl isomerase 14): Kyphoscoliotic Ehlers-Danlos syndrome due to FKBP22 deficiency (ORPHA:300179, frequent)
- FLNA (filamin A): Periventricular nodular heterotopia (ORPHA:98892, very frequent); X-linked Ehlers-Danlos syndrome (ORPHA:75497, very frequent)
- FUCA1 (alpha-L-fucosidase 1): fucosidosis (OMIM:230000)
- GATA6 (GATA binding protein 6): Pancreatic hypoplasia-diabetes-congenital heart disease syndrome (ORPHA:2255, frequent)
- GLRA1 (glycine receptor alpha 1): Hereditary hyperekplexia (ORPHA:3197, frequent)
- GLRB (glycine receptor beta): Hereditary hyperekplexia (ORPHA:3197, frequent)
- GORAB (golgin, RAB6 interacting): Geroderma osteodysplastica (ORPHA:2078, occasional)
- GPC6 (glypican 6): Autosomal recessive omodysplasia (ORPHA:93329, occasional)
- GPHN (gephyrin): Hereditary hyperekplexia (ORPHA:3197, frequent)
- HGSNAT (heparan-alpha-glucosaminide N-acetyltransferase): mucopolysaccharidosis type 3C (OMIM:252930)
- IDUA (alpha-L-iduronidase): Hurler syndrome (ORPHA:93473, very frequent); Hurler-Scheie syndrome (ORPHA:93476, very frequent); Hurler syndrome (OMIM:607014)
- LETM1 (leucine zipper and EF-hand containing transmembrane protein 1): Wolf-Hirschhorn syndrome (ORPHA:280, occasional)
- LTBP1 (latent transforming growth factor beta binding protein 1): Autosomal recessive cutis laxa type 1 (ORPHA:90349, frequent)
- MAP1B (microtubule associated protein 1B): Periventricular nodular heterotopia (ORPHA:98892, very frequent)
- MYH3 (myosin heavy chain 3): Freeman-Sheldon syndrome (ORPHA:2053, occasional); Freeman-Sheldon syndrome (OMIM:193700, 6/26)
- NALCN (sodium leak channel, non-selective): Freeman-Sheldon syndrome (ORPHA:2053, occasional); Congenital limbs-face contractures-hypotonia-developmental delay syndrome (ORPHA:562528, frequent)
- NEDD4L (NEDD4 like E3 ubiquitin protein ligase): Periventricular nodular heterotopia (ORPHA:98892, very frequent)
- NELFA (negative elongation factor complex member A): Wolf-Hirschhorn syndrome (ORPHA:280, occasional)
- NEU1 (neuraminidase 1): Sialidosis type 1 (ORPHA:812, frequent)
- NOTCH2 (notch receptor 2): Hajdu-Cheney syndrome (ORPHA:955, occasional)
- NSD2 (nuclear receptor binding SET domain protein 2): Wolf-Hirschhorn syndrome (ORPHA:280, occasional)
- PIGG (phosphatidylinositol glycan anchor biosynthesis class G (EMM blood group)): Wolf-Hirschhorn syndrome (ORPHA:280, occasional)
- PIK3CA (phosphatidylinositol-4,5-bisphosphate 3-kinase catalytic subunit alpha): megalencephaly-capillary malformation-polymicrogyria syndrome (OMIM:602501)
- PORCN (porcupine O-acyltransferase): Focal dermal hypoplasia (ORPHA:2092, frequent)
- PRDM5 (PR/SET domain 5): Brittle cornea syndrome (ORPHA:90354, occasional)
- PYCR1 (pyrroline-5-carboxylate reductase 1): Geroderma osteodysplastica (ORPHA:2078, occasional)
- SIN3A (SIN3 transcription regulator family member A): 15q24 microdeletion syndrome (ORPHA:94065, occasional)
- SLC29A3 (solute carrier family 29 member 3): H syndrome (ORPHA:168569, occasional)
- SLC6A5 (solute carrier family 6 member 5): Hereditary hyperekplexia (ORPHA:3197, frequent)
- SMARCA2 (SWI/SNF related BAF chromatin remodeling complex subunit ATPase 2): Nicolaides-Baraitser syndrome (ORPHA:3051, occasional)
- SMARCA4 (SWI/SNF related BAF chromatin remodeling complex subunit ATPase 4): Coffin-Siris syndrome (ORPHA:1465, occasional)
- SMARCB1 (SWI/SNF related BAF chromatin remodeling complex subunit B1): Coffin-Siris syndrome (ORPHA:1465, occasional)
- SMARCC2 (SWI/SNF related BAF chromatin remodeling complex subunit C2): Coffin-Siris syndrome (ORPHA:1465, occasional)
- SMARCD1 (SWI/SNF related BAF chromatin remodeling complex subunit D1): Coffin-Siris syndrome (ORPHA:1465, occasional)
- SMARCE1 (SWI/SNF related BAF chromatin remodeling complex subunit E1): Coffin-Siris syndrome (ORPHA:1465, occasional)
- SOX11 (SRY-box transcription factor 11): Coffin-Siris syndrome (ORPHA:1465, occasional)
- SOX4 (SRY-box transcription factor 4): Coffin-Siris syndrome (ORPHA:1465, occasional)
- SRSF1 (serine and arginine rich splicing factor 1): neurodevelopmental disorder with dysmorphic facies and behavioral abnormalities (OMIM:620489, 1/1)
- TMCO1 (transmembrane and coiled-coil domains 1): Cerebrofaciothoracic dysplasia (ORPHA:1394, frequent)
- TMTC3 (transmembrane O-mannosyltransferase targeting cadherins 3): Periventricular nodular heterotopia (ORPHA:98892, very frequent)
- UGGT1 (UDP-glucose glycoprotein glucosyltransferase 1): Congenital disorder of glycosylation, type IICC (OMIM:621381, 1/1)
- VPS33A (VPS33A core subunit of CORVET and HOPS complexes): Mucopolysaccharidosis-like syndrome with congenital heart defects and hematopoietic disorders (ORPHA:505248, occasional)
- ZNF469 (zinc finger protein 469): Brittle cornea syndrome (ORPHA:90354, occasional)
